Organism: Homo sapiens
Source: Gene Ontology annotations
Aspect: biological process
Evidence codes: IBA biological aspect of ancestor; IDA direct assay; IEA electronic annotation; IMP mutant phenotype; NAS non-traceable author statement; TAS traceable author statement

Genes annotated directly (22):
- FBXO31 (F-box protein 31): involved in, IMP PMID:19412162
- CDC20B (cell division cycle 20B): involved in, IBA
- ANAPC10 (anaphase promoting complex subunit 10): involved in, NAS PMID:15678131; IDA PMID:29033132; IEA; IBA
- ANAPC16 (anaphase promoting complex subunit 16): involved in, NAS PMID:15678131; IDA PMID:29033132
- ANAPC5 (anaphase promoting complex subunit 5): involved in, NAS PMID:15678131; IDA PMID:29033132; IBA
- ANAPC11 (anaphase promoting complex subunit 11): involved in, NAS PMID:15678131; IDA PMID:18485873; IDA PMID:29033132; IEA
- CDC23 (cell division cycle 23): involved in, NAS PMID:15678131; IDA PMID:29033132; IBA
- ANAPC7 (anaphase promoting complex subunit 7): involved in, NAS PMID:15678131; IDA PMID:29033132
- FZR1 (fizzy and cell division cycle 20 related 1): involved in, IDA PMID:14701726; NAS PMID:15678131; IDA PMID:18662541; IDA PMID:21596315; 1 more
- CUL3 (cullin 3): acts upstream of or within, IDA PMID:10500095
- ANAPC4 (anaphase promoting complex subunit 4): involved in, NAS PMID:15678131; IDA PMID:29033132; IEA; IBA
- CDC26 (cell division cycle 26): involved in, NAS PMID:15678131; IDA PMID:29033132; IEA
- ANAPC15 (anaphase promoting complex subunit 15): involved in, NAS PMID:15678131; IDA PMID:29033132
- CDC16 (cell division cycle 16): involved in, NAS PMID:15678131; IDA PMID:29033132; IBA
- CDC27 (cell division cycle 27): involved in, NAS PMID:15678131; IDA PMID:29033132; IBA
- ANAPC13 (anaphase promoting complex subunit 13): involved in, NAS PMID:15678131; IDA PMID:29033132
- ECRG4 (ECRG4 augurin precursor): involved in, IBA
- ANAPC2 (anaphase promoting complex subunit 2): involved in, NAS PMID:15678131; IDA PMID:29033132
- UBE2S (ubiquitin conjugating enzyme E2 S): involved in, IDA PMID:19820702; IDA PMID:19822757; IEA
- ANAPC1 (anaphase promoting complex subunit 1): involved in, NAS PMID:15678131; IDA PMID:29033132; IBA
- UBE2C (ubiquitin conjugating enzyme E2 C): involved in, IDA PMID:19822757; IDA PMID:9122200; TAS; IBA
- CDC20 (cell division cycle 20): involved in, NAS PMID:15678131; IDA PMID:17443180; IDA PMID:29343641; IBA

Complexes and other annotated entities (3):
- Anaphase-promoting complex, FRZ1 variant: involved in, NAS PMID:15678131
- Anaphase-promoting complex, CDC20 variant: involved in, NAS PMID:15678131
- Anaphase-promoting core complex: involved in, NAS PMID:15678131

GO term: anaphase-promoting complex-dependent catabolic process
The chemical reactions and pathways resulting in the breakdown of a protein or peptide by hydrolysis of its peptide bonds, initiated by the covalent attachment of ubiquitin, with ubiquitin-protein ligation catalyzed by the anaphase-promoting complex, and mediated by the proteasome.
Identifier: GO:0031145
Synonyms: anaphase-promoting complex-dependent proteasomal ubiquitin-dependent protein breakdown; anaphase-promoting complex-dependent proteasomal ubiquitin-dependent protein catabolic process; anaphase-promoting complex-dependent proteasomal ubiquitin-dependent protein catabolism; anaphase-promoting complex-dependent proteasomal ubiquitin-dependent protein degradation; APC-dependent proteasomal ubiquitin-dependent protein catabolic process; APC-dependent proteasomal ubiquitin-dependent protein catabolism
Parent terms: is a proteasome-mediated ubiquitin-dependent protein catabolic process
